Organism: Homo sapiens
Source: DisGeNET, all sources
Class: Disease or Syndrome

Score 0.3 or more (37):
- APOB (apolipoprotein B)
- APOE (apolipoprotein E)
- LPA (lipoprotein(a))
- NOS3 (nitric oxide synthase 3)
- ADRB1 (adrenoceptor beta 1)
- AGT (angiotensinogen)
- ALB (albumin)
- APOC3 (apolipoprotein C3)
- CETP (cholesteryl ester transfer protein)
- CRP (C-reactive protein)
- CST3 (cystatin C)
- ACE (angiotensin I converting enzyme)
- EDN1 (endothelin 1)
- GH1 (growth hormone 1)
- HP (haptoglobin)
- ICAM1 (intercellular adhesion molecule 1)
- LPL (lipoprotein lipase)
- MPO (myeloperoxidase)
- MTHFR (methylenetetrahydrofolate reductase)
- NPPB (natriuretic peptide B)
- PON1 (paraoxonase 1)
- PTGS2 (prostaglandin-endoperoxide synthase 2)
- CCL2 (C-C motif chemokine ligand 2)
- VCAM1 (vascular cell adhesion molecule 1)
- VWF (von Willebrand factor)
- CBS (cystathionine beta-synthase)
- CYP2C19 (cytochrome P450 family 2 subfamily C member 19)
- NPY (neuropeptide Y)
- SELE (selectin E)
- SORT1 (sortilin 1)
- PON2 (paraoxonase 2)
- GPX1 (glutathione peroxidase 1)
- GRK2 (G protein-coupled receptor kinase 2)
- GRK5 (G protein-coupled receptor kinase 5)
- AGER (advanced glycosylation end-product specific receptor)
- SLC12A2 (solute carrier family 12 member 2)
- TNNT2 (troponin T2, cardiac type)

Score 0.1 to 0.3 (321):
HMGCR, LDLR, VDR, CHDH, FTO, PCSK9, ABCG8, FBN2, LIPC, CYP11B2, DBH, DNMT1, TNC, INSR, SH2B3, CASZ1, ADH1B, PRKAG2, MEPE, COL4A1, FUT2, GCKR, GUCY1A1, MYBPC3, NPC1,
NPR1, RORA, SLC7A1, WRN, PLPP3, SEPTIN9, MRAS, MCF2L, BACE1, CDKAL1, SCAF1, ABCA1, ABO, ADCY9, ADK, ADM, AGTR1, AHSG, ALDH2, ALOX5, ANGPT2, APOA1, RERE, ATP2B1, AVP,
BDNF, VPS51, CACNA1D, CACNB2, CAD, CCND2, CD14, CD36, CHI3L1, CLCN6, CYBA, DBP, DECR1, DLG2, DPEP1, DPP4, DPYSL2, EBF1, CELSR2, ENPEP, EPHX2, ESR1, ESR2, MECOM, F2,
F3, FABP4, FES, FGB, GABPA, GCG, GLP1R, GML, NR3C1, GTF2I, HGFAC, HIVEP2, HMOX1, HOXB3, HOXB5, HOXC4, HPR, IGF1, IL1B, IL6, IL10, IL18, INPP5A, KNG1, KPNA4,
LCN2, LEP, LGALS3, LSP1, MBL2, NR3C2, MMP2, MMP9, MXI1, MYO9B, NFATC2, NFE2L2, NFKBIA, NMT1, OLR1, TNFRSF11B, OPRL1, SERPINE1, PAX2, PIK3CG, PKHD1, PLA2G2A, PLG, PPARA, PPARG,
PRKCE, PTH, PTX3, RBP4, REG1A, REN, RPS6, SAA1, ATXN2, SELP, SHBG, SLC5A2, SOS2, SPP1, TERF2, TGFB1, TLR4, TNF, VEGFA, WNT2B, YES1, PLA2G7, FGF23, AXIN1, MAD1L1,
APOL1, RUVBL1, UNC5C, ALDH1A2, APLN, ZPR1, SELENBP1, PKD2L1, S1PR2, NHERF2, KL, ADIPOQ, DDX23, GDF15, GOSR2, USP34, GIT2, CERT1, LHFPL2, GLYAT, DLEU1, CFDP1, ATG7, SORBS1, ZNF268,
PDE10A, UTS2, HSF2BP, HIBADH, IL1RAPL1, NT5C2, SORCS3, IFT38, SWAP70, PLCB1, CRTC1, SIRT1, ZFPM2, C22orf31, PNKD, KANK2, FGF21, MYEOV, MACROD1, HIPK2, UHRF1, UBN1, DELEC1, ATL1, HSD17B12,
PLCE1, SPTBN5, WT1-AS, LIMA1, ZC3HC1, CCHCR1, ARL15, BCAS3, PAQR5, PGPEP1, RNF43, TXNL4B, BANK1, ODAD2, RCBTB1, TBC1D19, ABCF3, SOX6, RETN, C1GALT1, RGL3, JPH2, REXO1, PLEKHG1, PREX1,
BAHCC1, ABHD17C, ACE2, THADA, PRDM16, TMBIM1, HS1BP3, EBF2, UPF3A, AAGAB, THAP9, ALG9, EHMT1, SVEP1, BICC1, CCDC170, CMIP, APOLD1, MXD3, NCALD, ZCCHC7, ZDHHC18, DCUN1D5, TCHP, NAA38,
KDM2B, ADO, UBASH3B, DOCK7, NAV1, ZFAND2A, TIMD4, PRDM6, CADPS2, CDCA5, NLRP3, C1QTNF4, APOA5, AGAP1, OR10AD1, EFCAB13, NKAIN4, ZNF831, TANGO2, CCDC148, LIN54, CPEB2, NDUFAF6, DBH-AS1, ARHGAP42,
PHF13, APCDD1L-DT, SLC9B1, FGD5, LINC01312, FREM1, UNC13D, ANO5, PDILT, CABCOCO1, DLEU7, TMEM72-AS1, TTC41P, LCORL, NPNT, RNF214, COPD, OR10A4, HNF1A-AS1, GOLGA6A, LINC01344, LINC01122, LINC02245, CASC15, HOXB-AS3,
MIR21, CARINH, PALM2AKAP2, LINC00452, HNRNPFP1, HRCT1, PDYN-AS1, DNAJC27-AS1, ZGLP1, HOTTIP, TSPOAP1-AS1, TARID, LINC02227, LINC01478, C5orf67, LIPC-AS1, C1QTNF7-AS1, LINC01169, LINC02576, CCND2-AS1, LINC02646

Score below 0.1, mostly text-mined (1398):
APLNR, DSPP, ELN, FLNA, HGF, IL1A, MGP, MT-CO2, ADAMTS13, ANGPTL3, PGR-AS1, ACACA, ACTB, ADRB2, BGLAP, CDKN2A, IL6R, NHS, PIK3CA, PIK3CB, PIK3CD, CXCL12, TCF7L2, TNNI3, BMS1,
SIRT3, SMUG1, NOX4, SOST, TM6SF2, IL33, CDKN2B-AS1, MTCO2P12, ANPEP, COMT, CX3CR1, EDNRA, GPT, HSD11B1, MOK, RARRES2, ROS1, S100A9, S100A12, RAPGEF5, SIRT6, PNPLA3, MIR155, ADA, AGTR2,
ATM, SCARB1, CD40LG, CHGA, CP, CTSS, CYP19A1, F5, GIP, GNB3, HFE, HIF1A, CXCL8, LOX, PLA2G1B, PPIA, THBD, TXN, PDE5A, LIPG, ATP6AP2, ANGPTL2, ANGPTL4, IMPACT, MIR146A,
ADRA2B, AHR, ANGPT1, KLK3, ARSA, BTF3P11, CAV1, CD34, CDKN2B, CCR5, NQO1, ELANE, ENG, EPO, FABP3, FBN1, G6PD, CFH, HLA-DRB1, KCNQ1, KDR, LEPR, MMP1, MMP8, MMP12,
MTTP, NOS1, NPPC, NTS, PROS1, PTGS1, PTPN1, S100A8, SAA2, SCN5A, SLC6A4, SOD1, STAT3, THBS1, UCP2, UMOD, CXCR4, PLA2G6, TNFSF11, WASF1, SLC33A1, PPIG, CLOCK, ABCG1, KLF2,
CXCR6, RMC1, UGT1A1, SELENOS, VKORC1, SLCO6A1, KIF6, GSTK1, CIMT, MIR126, MIR210, MIR499A, C20orf181, PARP1, ADRA1A, ALOX5AP, APRT, ABCC6, B2M, BRCA1, BRCA2, BRS3, CA2, CASP1, CAT,
COL4A2, CRYGD, CTH, CYP7A1, F7, F11, FABP2, FOXO3, FSHMD1A, GJA1, GPER1, GPR42, HSPB1, HSPB2, HSPD1, IL17A, IRS1, ITGB3, KCNH2, LBP, MAS1, MFAP1, NOS2, NPPA, NPR3,
PAPPA, SERPINF1, PLAG1, PPARD, MAPK1, MAPK3, PTGIS, RAPSN, CCL5, SELENOP, SHMT1, SOD2, SOD3, SSTR4, TH, TM7SF2, TYRP1, USF1, PLA2G10, TNFRSF11A, NR1I2, HSPB3, F2RL3, LPAR2, TBPL1,
NPEPPS, ABCB6, WASF2, PPARGC1A, CAPN10, PADI4, PLA2G15, POLDIP2, HPGDS, PSAT1, ACSS2, APOM, ACKR3, TRIB3, CXCL16, P2RY12, AGXT2, FSD1, DHX40, FSD1L, ACCS, DNER, TMEM54, CACUL1, C1QTNF9,
MIR145, MIR221, MIR34A, ADD1, ADH1C, ADRB3, AKR1B1, AMPD1, APOA4, ARG1, TSPO, C4B, SLC25A20, CALCR, CALR, CLU, CNR1, COX8A, CPB2, CRH, CRK, MAPK14, CTSK, CYBB, CYP2J2,
DUSP1, EPRS1, FABP1, FCGR3A, FCGR3B, FGG, FOXO1, FN1, GLUL, GOT2, GSTT1, HABP2, HSPA1A, HSPA5, HTR2A, IGFBP1, IGFBP3, IL4, INSRR, LCAT, LTA, CD180, MME, MMP7, MSRA,
MTR, MUSK, SERPINA5, PDE4A, PGF, ABCB1, PLAT, PLTP, POMC, PRKAA1, RENBP, RFC1, ROCK1, S100A1, SI, SLC2A1, SLC2A2, SLC2A4, ST2, TFPI, TLR2, TNFRSF1A, TNFRSF1B, TP53, VCL,
AIMP2, TNFSF10, MGAM, IL33R, IL32, GRAP2, FADS2, NTN1, ROCK2, GAL3ST1, KEAP1, NAMPT, GDF11, TRIB1, NOD1, SLC35A1, AHSA1, FSTL1, MMRN1, BRD4, DDAH2, PART1, RNF19A, SLC17A5, HAVCR1,
NOX1, KLF15, GP6, IL23A, ANGPTL8, PDGFC, ABCG5, ADIPOR2, ADM2, FLAD1, SPX, BPIFB4, PHACTR1, PEAR1, MALAT1, MIR122, MIR132, MIR143, MIR208A, MIR22, MIR33A, CCR2, LOC102724560, CST12P, ACLY,
ADAM10, GRK3, AKT1, ALOX12, ANK2, ANXA1, APOA2, APOC1, APOC2, APP, RHOA, BID, BSG, KLF5, C3, CALCA, CD5L, CD38, CD44, CD47, CD69, CDH13, CHRNA5, CNR2, CR1,
CRYZ, CTF1, CCN2, CYP1A2, CYP1B1, CYP2C9, CYP2D6, CYP3A4, CYP11B1, DAPK3, EGR1, EPOR, ERG, ETV3, FBLN1, FGA, FGFR4, FLNC, FLT1, FMO3, MTOR, GAS6, GATA4, GCH1, GDF2,
GIPR, GPR35, GPX3, GSTM1, NRG1, HLA-B, HMGB1, HSPA4, HTR2C, IFNG, IGF2, IL1RN, IL6ST, IL11, IL15, INS, JAK3, KCNJ5, FADS1, LRP5, LTA4H, CYP4F3, LTC4S, MAOA, MDM2,
MEF2A, MEFV, MAP3K5, MET, KMT2A, MT-CO1, NBN, NGF, NOTCH1, NOTCH3, NPR2, OGN, P2RX7, PAH, PDE3A, ENPP1, PDZK1, PECAM1, PF4, SERPINA1, PITX2, PLA2G4A, PLAU, PLN, PON3,
PPBP, PTPA, PRKAA2, PRKAB1, PRKCD, PROC, PSEN1, PTGIR, RGS2, RLN2, RPS6KA1, S100B, SAT1, SCD, CXCL5, SELPLG, SFRP5, SFTPD, SLC6A2, SLC6A8, SLC22A3, SOAT1, TRIM21, TAC1, TAT,
HNF1A, CRISP2, TRAF1, HSP90B2P, TTR, VASP, BEST1, TRPV1, PXDN, GHS, CUBN, FZD4, OGT, DEGS1, AOC3, IRS2, TNFSF12, RIPK2, PER2, PCSK7, XPR1, ASIC3, BAG3, WDR1, NR1H4,
ABCC9, AKR1A1, RAPGEF3, FBLN5, POSTN, IGF2BP2, C1QL1, RAPGEF4, DKK1, MLC1, NEDD4L, LPAR3, DDAH1, DIANPH, PTPN22, RNU1-1, ANKRD1, IL37, KCNIP3, MBL3P, SIRT7, HDL3, TREM1, TET2, MEG3,
CISD1, SLC2A9, PNPLA2, HAMP, LGR6, NOD2, PINK1, WNK1, ZC3H12A, TUBB1, HOPX, MYOCD, MRGPRX3, MRGPRX4, GPR151, KLF14, LYPD4, GPBAR1, OXER1, SF3B2, UCMA, GPRC6A, MRGPRX1, ARSI, MIA3,
ARMS2, MIRLET7G, MIR106A, MIR150, MIR214, MIR222, MIR223, MIR28, MIR29A, TNFSF12-TNFSF13, VN1R17P, GPR166P, MIR208B, HLP, LOC110806262, A2M, SERPINA3, AAVS1, ABCA2, ABL1, ACAT1, ACHE, ACP1, ACVRL1, ACYP2,
ADAM8, ADRA2A, ACAN, AGRP, NR0B1, AKT2, ALCAM, ALDH9A1, ALOX15, ALPL, ALPP, AMBP, ERGIC1, AMD1, AMD1P2, AMH, ANG, ANXA5, ANXA7, AOC2, APCS, APEX1, BIRC3, APOH, AQP1,
AQP4, AQP7, AR, ARG2, BMAL1, ARSD, ATF3, ATHS, ATP12A, ATP4A, ALDH7A1, ATP5PF, BBS1, BBS4, BCHE, CCND1, BCL2A1, BCL2L1, BCL3, TNFRSF17, BCR, BDKRB2, CFB, BGN, CEACAM1,
BHMT, BMP2, BMPR1A, SERPING1, CAPN5, CAMP, CAPN1, CASR, CAV3, RUNX1, RUNX3, SERPINH1, CD6, CD19, CD28, CD86, CD40, CD74, CDC25C, CDC42, CDK8, CDK9, CEACAM5, CEBPA, CEBPB,
CEBPD, CENPC, CES1, CETN1, CGA, CHGB, CHM, CISH, CLCN3, CLCN7, LTB4R, CMM, COL5A1, COL5A2, COL9A1, COL9A2, COL9A3, COMP, KLF6, CORT, CPOX, CREM, CRMP1, CRY1, CSF1,
CSF3, CSN2, CSN3, VCAN, CSTB, NKX2-5, CTNNB1, CTRL, CTSD, CTSL, CYP1A1, CYP2B6, CYP2C18, CYP3A5, CYP27A1, DACH1, DCN, DDT, DES, DHCR7, DMBT1, DMD, TRDMT1, DNMT3A, DRD4,
TSC22D3, HBEGF, ECE1, TYMP, LPAR1, EDN2, EDNRB, EEF1A1, EFNB2, EGFR, SLC29A1, EPHA1, EPHX1, ERCC3, FBL, ETV2, F2RL1, F8, F9, F12, F13A1, FAAH, FANCD2, FAT1, FCGR2A,
FDFT1, FDXR, FER, FGF2, FHL1, FHL2, VEGFD, FOXC2, FOXM1, FLNB, FLT3LG, FOLH1, FOS, FOSB, ACKR1, GAD1, GALR1, GAP43, GC, GCK, MSTN, GDF10, GGT1, GJA4, GJA5,
GCLC, GP5, CXCR3, UTS2R, GPR15, FFAR2, GRIA1, GRN, CXCL2, GSN, HBA1, HCRT, HCRTR2, HTT, HDAC2, HDLBP, HLA-C, HLA-DMA, HLA-DQA1, HNF4A, HNRNPA1, HOXD13, HPD, HRH1, HSD11B2,
HSF1, HSF4, HSPA1B, HSPA2, IDE, IDH2, IGFALS, IGFBP2, IGFBP4, IL1R1, IL4R, IL5, TNFRSF9, CXCL10, IRF5, IRF6, ITGB2, ITGB4, ITPA, JAK2, JUN, JUNB, JUND, KCNE1, KCNJ11,
KCNMA1, KCNN4, KLKB1, KRT7, LGALS1, LGALS2, LGALS3BP, LIPA, LIPE, LMNA, LNPEP, LOXL1, LRP1, LRP6, LRPAP1, EPCAM, MAP4, MAPT, MAT1A, MB, MBP, MC3R, ADAM11, DNAJB9, MEIS1,
MAP3K3, MEN1, MFAP4, MIF, FOXO4, MMP3, MMP11, MMP13, MMP14, MPI, MPZ, MRC1, MSR1, MST1, MT1A, MT1B, MT-CYB, MT-ND5, RNR2, MTRR, MT-TL1, MT-TL2, MUC1, MYH7, MYLK,
MYOD1, NF1, NFKB1, GNE, NME1, NNMT, NOTCH4, NPY1R, NT5E, NUCB2, NR4A2, OGG1, OPA1, OPRK1, SLC67A1, OSM, OXA1L, PAEP, SERPINB2, PC, PCBP1, PDE4D, PDGFB, ENPP3, POLA1,
PEPD, SLC25A3, PIN1, PIP, PLAUR, PLIN1, PLK1, PMM2, PMP22, SEPTIN4, PODXL, PPID, PREP, PRKAR1A, PRKAR2A, PRKCA, PRKD1, PRKG1, MAPK7, MAPK8, MAPK9, MAPK10, EIF2AK2, PRL, MASP1,
RELN, HTRA1, PSMA6, PTAFR, TAS2R38, PTGDS, PTGER2, PTGER3, PTPN11, RAC1, RARA, RASGRF1, RELA, RIEG2, RNASE1, RNASE3, BRD2, RNU1-4, ROBO1, RPE, RPS6KB1, RPS20, RYR1, RYR2, RYR3,
SAG, ACSM3, SCN2A, SCN8A, SCN10A, SCT, CCL3, CCL7, CCL20, CCL21, CCL22, CCL23, SFRP1, SHC1, SLC1A5, SLC5A1, SLC6A7, SLC8A1, SLC9A1, SLC10A1, SLC12A3, SLC19A1, SLC20A2, SLC22A2, SLPI,
SMARCA4, SMO, SMPD1, SMS, SNAP25, SORL1, SOS1, SRM, SSB, ST13, STAT2, STAT4, SULT1E1, STK11, SULT1A1, ABCC8, SYT1, ADAM17, TACR1, TAGLN, TAL1, TBXAS1, TRA, TERC, TERF1,
TERT, TFR2, TFRC, TGFBR1, TGFBR2, THBS2, THBS4, THPO, TIAM1, TIMP1, TIMP4, TLR1, TNFAIP6, TRAF6, TRPC1, TNFSF4, TXNRD1, TYMS, UCN, UCP1, UTRN, VDAC1, VHL, VTN, NSD2,
WNT5A, XDH, YWHAZ, LRP8, BSND, LEPQTL1, LAG5, TFEB, TFPI2, ARHGEF5, FOSL1, AAAS, HMGA2, AKAP1, TAM, ESS2, KDM5D, DYSF, ACOX2, BRAP, NR0B2, SOAT2, RGS5, CYP4F2, DENR,
TP63, SOCS1, VAMP8, BECN1, GALNT4, TNFRSF25, MBTPS1, TNFRSF10B, CREG1, IL18RAP, IL18R1, IQGAP1, TMEM11, SOCS2, GGH, CCN6, HDAC3, ALKBH1, VNN1, SPHK1, AP1G2, TIMELESS, KALRN, CCRL2, ARTN,
AIP, ANGPTL1, ARHGEF1, HGS, OSMR, DCLK1, MSC, GPR55, CD163, SLIT2, COX5A, MED23, AIM2, MAP4K4, CHST3, ADAMTS1, GMFG, H6PD, NUP155, PPP6R2, NOS1AP, RIPOR2, PCLAF, ELMO1, MAGI2,
RNF10, MFN2, SLC23A2, SCO2, NAALAD2, SRA1, PDCD6IP, SLC17A4, DNM1L, PTPRU, GPC6, PPIF, LRPPRC, G3BP1, ABI2, PRG4, SPRY1, SPRY2, FSTL3, EFS, APBB3, SPON2, IFI30, PPIH, FST,
STK25, CIB1, PROCR, TXNIP, CORIN, OGA, TRAF3IP2, NES, GJB6, CCL27, HPSE, PROKR1, GADD45G, COPS8, PRDX3, GPR75, STIP1, KCNQ1OT1, KLK11, ESM1, WDR5, ADAMTS5, WDHD1, SLC2A6, NISCH,
WIF1, PACSIN2, NRM, MGLL, COG2, CRIPTOP6, ADGRL1, CARD8, ATF6, SIRT2, CNOT1, LPIN1, ARL6IP1, PHLPP1, CAMTA1, SZT2, TPSD1, TARDBP, TRS-AGA2-3, TSPAN15, ARL2BP, DAPK2, BRD7P3, MTCH2, ZNF318,
GCA, SAMM50, PRDX5, TXN2, POU2F3, LRIG1, ATRNL1, TES, FBXO8, AGO2, NAAA, SERP1, PDCD4, PDLIM3, MAT2B, TOR2A, REM1, COA3, SLC27A6, SETD2, MYLIP, BRD7, SENP1, UBIAD1, DSE,
CERS2, RHOD, VSX1, IL22, IRX4, FOXP3, MLXIPL, TNNI3K, ADIPOR1, ABHD5, INSIG2, HSPA14, CRIM1, KLF3, CD320, TLR8, TNFRSF12A, ANGPT4, WNT16, TRPV2, PCYOX1, DCDC2, SCLY, MED15, LSR,
GHRL, ARID4B, INPP5K, IL17D, TPCN1, FAM3B, UGT1A6, MARCHF5, TRPM4, DYM, TRPM7, ATG16L1, PRMT6, NADSYN1, NAT10, PPP6R3, GPRC5D, SLC35E3, PLXNA3, CHD7, ATF7IP, ENAH, KDM3A, CPAP, USE1,
GPRC5C, MYDGF, CLDND1, SPHK2, SPIRE1, SMYD2, PDXP, TBX20, SLC44A2, ARFGEF3, JPH3, AS3MT, AHRR, SEMA6A, JCAD, CHD8, TNRC6C, SPTBN4, PRM3, TRPV4, HEATR6, FBRS, HHIP, GORASP1, NIBAN2,
BCL11B, ACD, UBE2Z, KCTD15, MAPKAP1, MBOAT7, TMEM43, NOX5, PAGR1, TIPE2, ECHDC3, AGBL2, STN1, ASRGL1, PDGFD, PPP1R2C, LPAL2, COL18A1, APOL6, SESN2, ARID5B, BLTP1, HHIPL1, ZGPAT, SPZ1,
CNDP1, ADTRP, KRT90P, UCN2, MUC16, CYTOR, TUBA3D, TXNRD3, TIRAP, CYGB, OSBPL11, C1QTNF3, C1QTNF6, OMA1, SLC22A12, PROKR2, RBM45, GNPDA2, PPARGC1B, FUNDC1, ACTRT1, TTC7B, NRG4, BEAN1, CILP2,
COMMD7, PLB1, ZNF385B, BTLA, PPM1K, DAB2IP, CALML6, PAQR7, SYNPO2, PTCRA, RLS1, RMST, SPRED2, ZBTB7C, PRSS55, STOX1, TBATA, ZEB1-AS1, ZBTB12, IL27, FNDC5, FRMD3, TAS2R50, IS1, NEAT1,
SLC22A24, KCTD1, BTBD8, BPIFA4P, GPIHBP1, HCAR2, NANOS3, HSD17B13, HCP5B, TICAM2, ENHO, SLC27A1, SERPINA13P, C1QTNF12, LINC01194, MIRLET7C, MIR125A, MIR130B, MIR139, MIR142, MIR144, MIR148A, MIR17, MIR185, MIR188,
MIR197, MIR200B, MIR216A, MIR29C, MIR30C1, MIR30C2, MIR96, MIR98, MIR99A, MIR99B, MIR17HG, MIR331, MIR342, MIR378A, MIR382, MIR383, BDNF-AS, MIR429, MIR451A, NPS, MIR483, MIR486-1, UCA1, NCF1, SFTPA1,
GGTLC5P, MIR642A, MIR652, GGTLC3, POTEF, GGT2P, SFTPA2, AKR1B1P3, GGTLC4P, PSS, CERNA1, AAA1, LINC01672, MIR499B, HIF1A-AS1, TP53COR1, APOA1-AS, ERICD, RN7SL263P, SIRT1-AS, LOC107987479, LOC110599569, LOC113664106

Disease: Cardiovascular Diseases
UMLS: C0007222
